Organism: Rattus norvegicus
Source: Rat Genome Database disease ontology annotations
Evidence codes: IMP mutant phenotype

Genes annotated directly (1):
- Bdnf (brain-derived neurotrophic factor): IMP PMID:23313710

Disease: Referred Pain
A type of pain that is perceived in an area away from the site where the pain arises, such as facial pain caused by lesion of the VAGUS NERVE, or throat problem generating referred pain in the ear.
Identifier: DOID:9004964
Synonyms: Referred Facial Pain
Parent terms: is a Pain
